Organism: Drosophila melanogaster
Source: Gene Ontology annotations
Aspect: molecular function
Evidence codes: IBA biological aspect of ancestor; ISS sequence or structural similarity

Genes annotated directly: enables, IBA (5):
Glut1, CG7882, sut3, sut1, sut2

Genes annotated directly: enables, ISS (7):
CG14605 CG17929 CG17930 CG32053 CG32054 CG6901 Srg2

Further genes annotated to more specific terms (7):
Glut3 Smvt nebu pippin Tret1-1 MFS3 CG31100

GO term: hexose transmembrane transporter activity
Enables the transfer of a hexose sugar, a monosaccharide with 6 carbon atoms, from one side of a membrane to the other.
Identifier: GO:0015149
Parent terms: is a monosaccharide transmembrane transporter activity
Child terms with annotated genes: fructose transmembrane transporter activity (1); D-glucose transmembrane transporter activity (7)
